Gene list: Accidental Falls
Species: Homo sapiens
Database: Harmonizome dataset DisGeNET Gene-Phenotype Associations
Link: https://www.disgenet.org/browser/0/1/0/C0000921
Set type: phenotype
Association: gene-phenotype associations curated from genetic association studies
Measurement: genetic association by data aggregation from genome-wide association and other genetic association studies

Genes (22):
- ALDH18A1 (aldehyde dehydrogenase 18 family member A1)
- CHD2 (chromodomain helicase DNA binding protein 2)
- CUX2 (cut like homeobox 2)
- DAB1 (DAB adaptor protein 1)
- DMD (dystrophin)
- DNM1 (dynamin 1)
- DYNC1H1 (dynein cytoplasmic 1 heavy chain 1)
- FA2H (fatty acid 2-hydroxylase)
- FXN (frataxin)
- GABRB3 (gamma-aminobutyric acid type A receptor subunit beta3)
- GAN (gigaxonin)
- LRAT (lecithin retinol acyltransferase)
- MAPK10 (mitogen-activated protein kinase 10)
- MAPT (microtubule associated protein tau)
- NKX2-1 (NK2 homeobox 1)
- NOL3 (nucleolar protein 3)
- ORAI1 (ORAI calcium release-activated calcium modulator 1)
- PRKAR1B (protein kinase cAMP-dependent type I regulatory subunit beta)
- PTS (6-pyruvoyltetrahydropterin synthase)
- SACS (sacsin molecular chaperone)
- SCN1A (sodium voltage-gated channel alpha subunit 1)
- TTN (titin)
